# PMC10200789-41392 2023 1466 MOESM5 ESM.xlsx-TFs Target genes-Top 100 targetGene CEBPB CEBPB

Organism: Homo sapiens
Source: Enrichr library Rummagene transcription factors
Set type: gene sets mined from supplementary tables of open-access papers
Resource: https://rummagene.com/

Genes (101):
ADAP1, AKR1A1, ANKRD55, AOAH, APOC2, APOC4, ARHGAP26, BCAR3, BCL2A1, BEST1, BLOC1S3, CCL18, CCL3, CCL3L1, CCL3L3, CD55, CDKN1A, CFB, CLIP1, CNST, CREG1, CRYBG1, CYB561A3, DCUN1D3, DDIT3,
DENND5A, DNAJC5, DUSP1, EDEM1, EPAS1, FBXO46, FCGR2A, FCGR3A, FCGR3B, FOS, FPR1, FTH1, GPR68, GPX1, HIPK3, HNRNPH1, IFNGR2, IL1B, IL6R, ILF2, IRF2BP2, ITGB2, KIAA0319L, KMT2E, LAIR1,
LAIR2, LYN, LYRM1, MAML2, MBD6, MCEMP1, MEFV, MLKL, MS4A7, MTO1, NAPSA, NLRP3, NR1H2, NSUN4, PNKD, PPARG, PTTG1IP, RAB11FIP1, RAB44, RILPL2, RNF114, RPL6, SESN2, SLC36A4, SLC7A7,
SMAP2, SNAPIN, SOD2, SPATC1, SRGN, ST14, ST3GAL1, STX11, TGFBR2, TMEM138, TMEM9, TNF, TNFAIP3, TNFRSF10A, TNFRSF10B, TNFRSF10C, TNFRSF10D, TOR1B, TPD52L2, TPM4, TRAPPC6A, TRIB1, USP32, USP6, ZDHHC14,
ZNF706

Study: PMC10200789
